stress response to copper ion
Caenorhabditis elegans, Gene Ontology annotations

Any process that results in a change in state or activity of a cell or an organism (in terms of movement, secretion, enzyme production, gene expression, etc.) as a result of a disturbance in organismal or cellular homeostasis caused by a copper ion stimulus.

Identifier: GO:1990169
Synonyms: response to copper ion stress
Parent terms: is a response to copper ion; is a stress response to metal ion
Child terms with annotated genes: detoxification of copper ion (2)
Aspect: biological process
Evidence codes: IEP expression pattern; IMP mutant phenotype

Genes annotated directly (6):
- kgb-1 (GLH-binding kinase 1): involved in, IMP PMID:23437011
- kreg-1 (Protein kreg-1): involved in, IEP PMID:23437011; IMP PMID:23437011
- lys-3 (Lysozyme-like protein 3): involved in, IEP PMID:23437011; IMP PMID:23437011
- mek-1 (Dual specificity mitogen-activated protein kinase kinase mek-1): involved in, IMP PMID:23437011
- natc-1 (Protein MAK10 homolog): involved in, IMP PMID:25330323
- pgp-5 (P-GlycoProtein related): involved in, IEP PMID:17888400; IMP PMID:17888400

Further genes annotated to more specific terms (2):
hmt-1, pcs-1
